Organism: Macaca mulatta
Source: Gene Ontology annotations
Aspect: molecular function
Evidence codes: IBA biological aspect of ancestor; IEA electronic annotation

Genes annotated directly (1):
- ABCB11 (ATP binding cassette subfamily B member 11): enables, IBA; IEA

GO term: canalicular bile acid transmembrane transporter activity
The directed movement of bile acid and bile salts out of a hepatocyte and into the bile canaliculus by means of an agent such as a transporter or pore. Bile canaliculi are the thin tubes formed by hepatocyte membranes. Bile acids are any of a group of steroid carboxylic acids occurring in bile, where they are present as the sodium salts of their amides with glycine or taurine.
Identifier: GO:0015126
Parent terms: is a bile acid transmembrane transporter activity
